Organism: Homo sapiens
Source: Enrichr library Rummagene signatures
Set type: gene sets mined from supplementary tables of open-access papers
Resource: https://rummagene.com/

Labelled up (1259):
A2M, AAMDC, AASS, ABCA1, ABCA6, ABCA8, ABCC9, ABCE1, ABHD5, ABI2, ABI3BP, ACADVL, ACO1, ACSL3, ACTA2, ACTG1, ACTN1, ACTN4, ADAM9, ADAMTS1, ADAMTS13, ADAMTS2, ADAMTSL2, ADAMTSL3, ADCY3,
ADD1, ADGRA2, ADGRL2, ADH1A, ADH1B, ADH1C, ADH5, ADI1, ADM, AEBP1, AGTR1, AHCYL1, AHI1, AHNAK, AHR, AHSG, AK3, AKAP12, ALDH1A1, ALDH2, AMMECR1, AMOTL1, AMOTL2, ANGPTL1, ANGPTL2,
ANGPTL4, ANGPTL6, ANK3, ANKS1A, ANTXR1, ANTXR2, ANXA1, ANXA2, ANXA2P2, ANXA5, ANXA7, AOC3, AOPEP, AP2M1, APLP2, APOA1, APOA2, APOC1, APOC3, APOE, APOL1, APOL2, APP, ARF4, ARHGAP10,
ARHGAP15, ARHGAP5, ARHGEF12, ARHGEF26, ARID5B, ARL13B, ARL2, ARL3, ARMCX1, ARMCX2, ARRDC3, ASAH1, ASAP1, ASPH, ASPN, ATF3, ATF4, ATP1A1, ATP1B1, ATP5MK, ATP6AP2, ATRAID, AXL, B4GALT5, B4GAT1,
BACE2, BAG3, BAIAP2, BAMBI, BATF3, BCAR1, BCHE, BCL6, BDH2, BEX3, BGN, BHLHE40, BICC1, BMERB1, BMP1, BMP10, BMP2, BMP5, BMPER, BMPR2, BNIP3L, BOD1, BOD1L2, BRI3, BRIX1,
BSG, BST1, BST2, BTG3, C1QTNF1, C1R, C1S, C2, C3, C7, CAB39L, CALCRL, CALD1, CALM2, CALR, CALU, CAMK2N1, CAPZA2, CAV1, CAV2, CAVIN1, CAVIN3, CCBE1, CCDC146, CCDC3,
CCDC71L, CCDC80, CCDC85B, CCL2, CCL21, CCN1, CCN2, CCNI, CCPG1, CCT2, CD14, CD151, CD164, CD248, CD302, CD59, CD63, CD74, CD81, CD99, CDC37L1, CDC42BPA, CDC42EP1, CDC42EP3, CDC42EP4,
CDC42EP5, CDC50A, CDH19, CDH2, CDK4, CDKN1A, CDKN1C, CEBPB, CEBPD, CERCAM, CERS2, CFD, CFH, CFI, CH25H, CHIC2, CHID1, CHMP5, CHRD, CHSY1, CIRBP, CISD1, CITED2, CKB, CLDN11,
CLEC11A, CLIC4, CLN5, CLSTN1, CLTA, CLTB, CLU, CNBP, CNIH4, CNKSR3, CNN3, CNOT12, CNPY4, CNRIP1, CNTFR, CNTN4, COA7, COL12A1, COL14A1, COL16A1, COL18A1, COL1A1, COL1A2, COL25A1, COL27A1,
COL3A1, COL4A1, COL4A2, COL4A4, COL5A1, COL5A2, COL6A1, COL6A2, COL6A3, COLEC10, COLEC11, COMT, COPRS, COPS6, COPS8, COQ10B, CORO1C, COX7A1, COX7A2, COX7A2P2, COXFA4, COXFA4L2, CPE, CPED1, CPNE8,
CPQ, CREB3L1, CREB5, CREG1, CRIM1, CRIP2, CRISPLD2, CRK, CRTAP, CRY1, CRYAB, CSF1, CSNK1A1, CSNK1E, CSRNP1, CSRP1, CSRP2, CST3, CTDSP1, CTNNA1, CTNNAL1, CTNND1, CTSA, CTSC, CTSD,
CTSF, CTSK, CTSL, CTSO, CTSV, CTTN, CXCL12, CXCL14, CYB5R3, CYBRD1, CYC1, CYGB, CYSTM1, DAAM1, DAB2, DACT1, DAPK3, DBH, DCBLD2, DCN, DDAH1, DDAH2, DDIT3, DDR2, DDX17,
DDX21, DDX24, DDX5, DEGS1, DENND2A, DENND2B, DEPP1, DHRS3, DIMT1, DKK3, DLC1, DMD, DNAJA1, DNAJB4, DNAJB6, DNASE1L3, DOCK7, DOK5, DPT, DPYSL2, DRAM1, DSE, DSEL, DST, DSTN,
DUSP14, DUSP3, DUSP6, DYNC1I2, DYNC1LI2, DYNLL1, DYNLT1, DYNLT3, ECHDC2, ECM1, ECM2, ECRG4, EDNRB, EEA1, EFEMP1, EFEMP2, EGFL7, EGFR, EGR1, EHBP1, EHD2, EI24, EID1, EIF1B, EIF4A1,
EIF4A2, EIF4A3, EIF5, ELN, ELOC, EMC2, EMC7, EMILIN1, EMP1, EMP2, ENAH, ENDOD1, ENG, ENY2, EPAS1, EPB41L2, EPHX1, EPS8, ERCC1, ERH, ERRFI1, ESAM, ESD, ESF1, ETF1,
ETS2, EVA1B, EVI5, EXT1, F10, F2R, F3, FAM114A1, FAM13A, FAM180A, FAM20C, FAM229B, FAM3C, FARP1, FBLIM1, FBLN1, FBLN2, FBLN5, FBN1, FCGRT, FERMT2, FEZ1, FEZ2, FGF7, FGFR1,
FGFR2, FGL2, FHL1, FHL2, FHL3, FIBIN, FIGN, FILIP1, FILIP1L, FKBP10, FKBP7, FKBP9, FLNA, FLNB, FLOT1, FMOD, FN1, FNDC3B, FOS, FOSL1, FOXO3, FRMD4A, FRMD6, FRZB, FSTL1,
FSTL3, FTH1, FTL, FUS, FXYD1, FXYD6, FXYD6P3, FZD1, G0S2, GAA, GABARAPL2, GADD45A, GADD45B, GAS1, GAS6, GATA6, GCLM, GEM, GET1, GFPT1, GFPT2, GGT5, GINM1, GJA1, GJA4,
GLIS3, GLT8D2, GLUL, GNA11, GNAI1, GNB4, GNG11, GNG12, GOLIM4, GPC1, GPC3, GPC6, GPM6A, GPNMB, GPX3, GRHPR, GRINA, GRK5, GRN, GSN, GSTM1, GSTM3, GSTM5, GSTO1, GTPBP4,
GUCY1A1, GUCY1B1, H1-0, H2AJ, H3-3A, H3-5, HAND2, HAS1, HAS2, HAT1, HDAC2, HDGFL3, HEBP1, HES1, HEXB, HGF, HHIP, HIC1, HIF1A, HILPDA, HLA-DMA, HLA-DRA, HLA-DRB1, HLA-DRB3, HLA-DRB4,
HLA-DRB5, HLX, HMCN1, HMGXB4, HMOX2, HNMT, HNRNPA0, HNRNPAB, HNRNPDL, HNRNPH2, HNRNPH3, HNRNPK, HNRNPU, HS3ST3B1, HSBP1, HSD11B1, HSD17B12, HSP90AB1, HSP90AB3P, HSP90B1, HSP90B2P, HSPA1A, HSPA2, HSPA5, HSPB1,
HSPB6, HSPE1, HSPG2, HTRA1, HYAL2, ICAM1, ID1, ID2, ID3, ID4, IER3, IFI27, IFI27L1, IFI27L2, IFITM1, IFITM2, IFITM3, IFNGR1, IFT43, IGF2BP2, IGFBP3, IGFBP4, IGFBP5, IGFBP6, IGFBP7,
IL11RA, IL13RA1, IL17RC, IL1R1, IL33R, IL6ST, ILK, IMPDH2, INAFM1, INMT, INPP1, INSR, IRS1, ISLR, ISYNA1, ITGA1, ITGA9, ITGAV, ITGB1, ITGBL1, ITIH5, ITM2B, ITM2C, ITPRID2, JADE1,
JDP2, JUN, JUNB, JUND, KANK1, KANK2, KAZN, KCNE4, KCNJ8, KCTD10, KCTD12, KDM6B, KDSR, KIFBP, KLF10, KLF4, KLF7, KLF9, KRT18, KRT8, KTN1, LAMA2, LAMB1, LAMB2, LAMC1,
LAMP1, LAMP2, LAPTM4A, LAPTM4B, LARP6, LATS2, LDB2, LDHA, LEPROT, LGALS1, LGALS3, LGALS3BP, LHFPL6, LHX2, LIFR, LIMA1, LIMS1, LIN7A, LITAF, LMCD1, LMNA, LOXL1, LPP, LRAT, LRP1,
LRPAP1, LRRC17, LRRC32, LRRC41, LRRFIP2, LTBP1, LTBP3, LTBP4, LUC7L, LUM, LZTS2, MACF1, MAFF, MAGED2, MALSU1, MAOB, MAP1B, MAP1LC3A, MAP3K20, MAP4, MAP4K5, MAP7D1, MARCHF5, MARCHF6, MARCKS,
MARCKSL1, MASP1, MAT2A, MATN2, MBNL2, MDK, MED13L, MED22, MED4, MEGF6, MEIS2, MEST, MFAP4, MFGE8, MGP, MGST3, MICALL2, MICOS10-NBL1, MIDEAS, MIF, MINDY2, MLF1, MLH3, MLLT11, MLXIP,
MMP14, MMP19, MMP2, MMP23B, MOK, MORF4L1, MORF4L2, MOSMO, MPZL1, MRAS, MRFAP1, MRFAP1L1, MRPL32, MSC, MSRB2, MSRB3, MT1X, MT2A, MTARC2, MTCH1, MTUS1, MXRA7, MXRA8, MYADM, MYH10,
MYH9, MYL12A, MYL12B, MYL6, MYL9, MYLK, MYO10, MYO1B, MYO1C, MYO6, NAA25, NAAA, NAMPT, NBL1, NCKAP1, NDFIP1, NDFIP2, NDN, NDRG2, NDUFA11, NDUFAF3, NDUFB9, NDUFS4, NDUFS5, NECTIN2,
NENF, NEURL1B, NEXN, NF1, NFASC, NFATC1, NFATC2, NFE2L2, NFIA, NFIB, NFIC, NFKBIA, NGFR, NHERF2, NIBAN2, NID1, NID2, NIFK, NIP7, NME3, NNMT, NOP16, NOP56, NOTCH1, NPC2,
NPDC1, NPR3, NPTN, NPY1R, NR1H4, NR2F1, NR2F2, NR4A1, NRIP1, NRP1, NRP2, NTF3, NTRK2, NUCB1, NUCKS1, NUDC, NUPR1, NXT1, OAT, OAZ2, OGN, OLFML1, OLFML3, OS9, OSBPL1A,
OSMR, P3H2, P4HA2, PAG1, PAK1IP1, PALLD, PAM, PAMR1, PARD3, PARVA, PAWR, PBX1, PCDH9, PCGF2, PCOLCE, PCSK5, PCYOX1, PDCD5, PDE1A, PDE3A, PDGFRA, PDGFRB, PDIA3, PDK4, PDLIM1,
PDLIM3, PDLIM4, PDLIM5, PDLIM7, PEA15, PEBP1, PEG3, PELO, PER2, PFDN2, PFN2, PGF, PGM3, PGRMC1, PGRMC2, PHACTR2, PHC2, PHF14, PHLDA1, PHLDB1, PHYHD1, PICALM, PIM3, PKIG, PLAC9,
PLAGL1, PLAT, PLAU, PLAUR, PLD3, PLEKHA3, PLEKHA5, PLEKHH2, PLIN3, PLK3, PLOD1, PLOD2, PLPP1, PLPP3, PLS3, PLSCR1, PLSCR4, PLTP, PLXDC2, PLXNB2, PMP22, PNMA1, PNO1, PNRC1, PODN,
POLR1C, POLR2L, POMP, POSTN, PPFIBP1, PPIB, PPIC, PPIL4, PPP1CB, PPP1R12B, PPP1R14A, PPP1R15A, PPP2CB, PRCP, PRDX1, PRDX6, PRELP, PRICKLE2, PRKAR1A, PRKAR2B, PRKG1, PRNP, PROCR, PROS1, PRSS23,
PRXL2A, PSAP, PSMB5, PSMD12, PTEN, PTGDS, PTGIR, PTGIS, PTH1R, PTK2, PTMS, PTN, PTPN12, PTPRG, PTPRK, PTPRN2, PTRH2, PTTG1IP, PURB, PXDC1, PXDN, QSOX1, RAB13, RAB18, RAB1A,
RAB2A, RAB31, RAB32, RAB34, RAB5A, RAB7A, RAC1, RAI14, RAMP1, RAPGEF5, RAPH1, RARA, RARRES2, RASGEF1B, RBFOX2, RBMS1, RBMS3, RBP1, RBP4, RBPMS, RCN1, RCN3, RDX, RECK, RELL1,
RELN, RERE, RERG, REXO2, RFX2, RGS16, RGS2, RGS4, RGS5, RHEB, RHOB, RHOBTB3, RHOC, RHOU, RIPOR3, RND3, RNF11, RNF146, RNF150, RNH1, ROBO1, ROCK2, RPF2, RRAGA, RRAS,
RRBP1, RRS1, RSPO3, RTL8A, RTL8B, RTL8C, RTN2, RTN4, RUFY3, S100A10, S100A11, S100A13, S100A16, S100A6, S1PR2, S1PR3, SAMD11, SAMD4A, SBDS, SBF2, SCARA5, SCPEP1, SDC2, SDC3, SDC4,
SDCBP, SDCCAG8, SEC31A, SEC62, SEC63, SELENBP1, SELENOF, SELENOM, SELENOP, SELENOS, SELENOW, SEMA5A, SENP6, SEPTIN10, SEPTIN11, SEPTIN4, SEPTIN7, SERINC1, SERINC3, SERPINB6, SERPINE1, SERPINE2, SERPINF1, SERPING1, SERPINH1,
SERTAD1, SFRP1, SFXN5, SGCA, SGCB, SGCD, SGCE, SGK1, SH3BGRL, SIDT2, SIRAL2, SIVA1, SKI, SKIL, SKP1, SLC17A5, SLC19A2, SLC1A5, SLC35F6, SLC37A3, SLC38A2, SLC39A13, SLC39A14, SLC40A1, SLC66A2,
SLCO3A1, SLIRP, SLIT3, SMARCA1, SMARCD3, SMIM3, SMPDL3A, SMTN, SNAI2, SNCA, SNRPN, SNURF, SNX9, SOCS1, SOCS2, SOCS3, SOD1, SOD2, SOD3, SON, SORBS1, SORBS3, SOWAHC, SOX4, SPAG9,
SPARC, SPARCL1, SPART, SPATS2L, SPHK1, SPINT2, SPON2, SPRED1, SPRY1, SPRY2, SPRY4, SPRYD7, SPSB1, SPTBN1, SPTSSA, SQSTM1, SRI, SRP14, SRPX, SRPX2, SRRM2, SRSF10, SRSF5, SRSF7, SSB,
SSPN, SSTR2, ST3GAL4, ST6GAL2, STAT3, STEAP2, STEAP4, STING1, STK3, STOM, STX12, SVEP1, SYDE1, SYNGR1, SYNPO2, SYPL1, SYT1, SYTL2, TACC1, TAGLN, TAGLN2, TANC1, TAX1BP3, TBXA2R, TCEAL1,
TCEAL3, TCEAL5, TCEAL7, TCEAL9, TCF21, TCF4, TCIM, TEAD1, TEAD3, TEAD4, TENT5A, TFG, TFPI, TFPI2, TGFB1I1, TGFBI, TGFBR2, TGFBR3, TGIF1, THBD, THBS1, THBS2, THY1, TIMP1, TIMP2,
TIMP3, TINAGL1, TJP1, TLCD4, TLR4, TM2D1, TM2D2, TM4SF1, TMBIM1, TMBIM4, TMBIM6, TMED2, TMED7, TMED7-TICAM2, TMEM100, TMEM115, TMEM14B, TMEM14C, TMEM14DP, TMEM14EP, TMEM165, TMEM176A, TMEM176B, TMEM204, TMEM255B,
TMEM43, TMEM47, TMEM51, TMEM59, TMEM70, TMEM9, TMEM98, TNFAIP2, TNFRSF11B, TNFRSF12A, TNFRSF1A, TNFRSF21, TNFSF12, TNFSF12-TNFSF13, TNS1, TNS2, TNS3, TNXA, TNXB, TOP1, TOR1AIP1, TP53I13, TP53RK, TPI1, TPM1,
TPM2, TPM4, TPPP3, TPST1, TPTEP2-CSNK1E, TRAM2, TRAPPC2, TRIOBP, TRIP10, TRIP6, TRMT10C, TSC22D1, TSC22D2, TSHZ2, TSLP, TSPAN3, TSPAN4, TSPAN6, TSPYL1, TSPYL2, TSPYL6, TTR, TUBA1A, TUBB4B, TUBB6,
TUBE1, TUSC1, TUSC3, TWIST2, TWSG1, TYROBP, UACA, UBALD1, UBB, UBC, UBE2B, UBE2E2, UGCG, UGDH, UGP2, UPP1, UQCRQ, USP10, USP53, UTP11, UTP3, VAMP2, VAMP3, VAPA, VASN,
VCAM1, VCAN, VCL, VDAC2, VEGFC, VIM, VIPR1, VKORC1, VMP1, WASL, WBP4, WDR43, WFDC1, WLS, WSB1, WWTR1, YAP1, YBX3, YIPF6, YWHAE, YWHAG, YWHAH, YWHAQ, ZBTB16, ZBTB20,
ZFAND5, ZFP36, ZFP36L1, ZFYVE21, ZHX1, ZNF503, ZNF703, ZSCAN18, ZYX

Gene set: PMC8121977-mmc5.xlsx-Up In HSC Vs LP-Gene
Study: PMC8121977
